Gene list: phf8
Species: Homo sapiens
Database: Harmonizome dataset GeneRIF Biological Term Annotations
Description: PHD finger protein 8. The protein encoded by this gene is a histone lysine demethylase that preferentially acts on histones in the monomethyl or dimethyl states. The encoded protein requires Fe(2+) ion, 2-oxoglutarate, and oxygen for its catalytic activity. Defects in this gene are a cause of mental retardation syndromic X-linked Siderius type (MRXSSD). Four transcript variants encoding different isoforms have been found for this gene. [provided by RefSeq, May 2010] (NCBI Entrez Gene Database, 23133)
Set type: biological term
Association: gene-biological term associations from literature-supported statements describing functions of genes
Measurement: association by literature curation

Genes (8):
- ZNF711 (ZFX family zinc finger ZNF711)
- PHF8 (PHD finger protein 8)
- FAM120C (family with sequence similarity 120 member C)
- WNK3 (WNK lysine deficient protein kinase 3)
- SUV39H1 (SUV39H1 histone lysine methyltransferase)
- CDC20 (cell division cycle 20)
- MIR21 (microRNA 21)
- PHF2 (PHD finger protein 2)
